Organism: Mus musculus
Source: miEAA, miRWalk GO mature

microRNAs (8):
- mmu-miR-7b-5p
- mmu-miR-466l-3p
- mmu-miR-206-3p
- mmu-miR-181b-5p
- mmu-miR-425-5p
- mmu-miR-149-5p
- mmu-miR-181a-5p
- mmu-miR-124-3p

microRNA set: GO0051045 negative regulation of membrane protein ectodomain proteolysis
